# C5-methylcytidine-containing RNA reader activity

Organism: Candida albicans SC5314
Source: Gene Ontology annotations
Aspect: molecular function
Evidence codes: IBA biological aspect of ancestor

A protein adaptor that recognizes and binds an RNA molecule modified by C5-methylcytidine.

Genes annotated directly (1):
- MAM33 (Mam33p): enables, IBA

Identifier: GO:0062153
Parent terms: is a protein-RNA adaptor activity
